GO term: pyrimidine deoxyribonucleotide biosynthetic process
Species: Sus scrofa
Database: Gene Ontology annotations
Description: The chemical reactions and pathways resulting in the formation of a pyrimidine deoxyribonucleotide, a compound consisting of nucleoside (a pyrimidine base linked to a deoxyribose sugar) esterified with a phosphate group at either the 3' or 5'-hydroxyl group of the sugar.
Identifier: GO:0009221
Synonyms: pyrimidine deoxyribonucleotide anabolism; pyrimidine deoxyribonucleotide biosynthesis; pyrimidine deoxyribonucleotide formation; pyrimidine deoxyribonucleotide synthesis
Parent terms: is a pyrimidine nucleotide biosynthetic process; is a pyrimidine deoxyribonucleotide metabolic process; is a 2'-deoxyribonucleotide biosynthetic process
Child terms with annotated genes: dUMP biosynthetic process (2); dUDP biosynthetic process (2); dUTP biosynthetic process (1); dTMP biosynthetic process (5); dTDP biosynthetic process (2); dTTP biosynthetic process (4); pyrimidine deoxyribonucleotide salvage (1)
Aspect: biological process
Evidence codes: IEA electronic annotation

Genes annotated directly (1):
- DUT (deoxyuridine triphosphatase): involved in, IEA

Further genes annotated to more specific terms (8):
- CMPK2 (cytidine/uridine monophosphate kinase 2)
- RRM1 (ribonucleotide reductase catalytic subunit M1)
- CDADC1 (cytidine and dCMP deaminase domain containing 1)
- TK1 (thymidine kinase 1)
- DCTD (dCMP deaminase)
- DTYMK (deoxythymidylate kinase)
- TYMS (thymidylate synthetase)
- NME3 (NME/NM23 nucleoside diphosphate kinase 3)
